Epidermodysplasia verruciformis
Homo sapiens, Enrichr library Rare Diseases GeneRIF Gene Lists

Set type: genes associated with a disease
Resource: https://www.ncbi.nlm.nih.gov/gene/about-generif

Genes (29):
CCL20, CD1A, CD83, CDH1, CDKN2A, CEBPA, CEBPB, CORO1A, CTNNB1, ECM1, FLG, IL10, IRF3, IRF7, IVL, KRT1, KRT10, KRT14, KRT16, KRT4, LCK, MIR203A, PLK1, RHOH, SLC30A1,
TJP1, TMC6, TMC8, TP53
